Organism: Homo sapiens
Source: Human Phenotype Ontology gene annotations

Genes with this phenotype in their diseases (4):
- GSN (gelsolin): Finnish type amyloidosis (OMIM:105120)
- MADD (MAP kinase activating death domain): deeah syndrome (OMIM:619004, 3/11); neurodevelopmental disorder with dysmorphic facies, impaired speech, and hypotonia (OMIM:619005, 1/3)
- PHOX2B (paired like homeobox 2B): central hypoventilation syndrome, congenital, 1, with or without Hirschsprung disease (OMIM:209880, 14/16)
- NDC1 (NDC1 transmembrane nucleoporin): neurodevelopmental disorder with achalasia, polyneuropathy, and alacrima (OMIM:621328, 2/6)

Phenotype: Decreased heart rate variability
Reduced variation of beat-to-beat intervals of the heart that occurs in conjunction with the respiratory cycle.
Identifier: HP:0031861
Synonyms: Reduced heart rate variability
Parent terms: is a Abnormal heart rate variability
